# L-arginine import across plasma membrane

Organism: Drosophila melanogaster
Source: Gene Ontology annotations
Aspect: biological process
Evidence codes: IBA biological aspect of ancestor

The directed movement of L-arginine from outside of a cell, across the plasma membrane and into the cytosol.

Genes annotated directly (3):
- CG5535 (uncharacterized protein): involved in, IBA
- CG7255 (uncharacterized protein): involved in, IBA
- slif (slimfast): involved in, IBA

Identifier: GO:0097638
Synonyms: L-arginine import into cell
Parent terms: is a amino acid import across plasma membrane; is a L-arginine transmembrane transport
